# cerebellar ataxia type 48

Organism: Homo sapiens
Source: Rat Genome Database disease ontology annotations
Evidence codes: IAGP association of genotype and phenotype

An autosomal dominant cerebellar ataxia characterized by mid-adult onset of gait ataxia and/or cognitive-affective symptoms that has material basis in heterozygous mutation in the STUB1 gene on chromosome 16p13.3.

Genes annotated directly (1):
- STUB1 (STIP1 homology and U-box containing protein 1): IAGP from ClinVar; IAGP from OMIM; IAGP from ClinVar PMID:10330192; 3 more

Identifier: DOID:0111746
Synonyms: SCA48; spinocerebellar ataxia 48
Parent terms: is a autosomal dominant cerebellar ataxia
